GO term: positive regulation of store-operated calcium entry
Species: Rattus norvegicus
Database: Gene Ontology annotations
Description: Any process that activates or increases the frequency, rate or extent of store-operated calcium entry.
Identifier: GO:0106129
Parent terms: is a positive regulation of calcium ion transport; is a regulation of store-operated calcium entry
Regulates: positively regulates store-operated calcium entry
Aspect: biological process
Evidence codes: IMP mutant phenotype

Genes annotated directly (1):
- Trpc4 (transient receptor potential cation channel, subfamily C, member 4): involved in, IMP PMID:24113457
